Set: mnt
Species: Homo sapiens
Database: Harmonizome dataset GeneRIF Biological Term Annotations
Description: MAX network transcriptional repressor. The Myc/Max/Mad network comprises a group of transcription factors that co-interact to regulate gene-specific transcriptional activation or repression. This gene encodes a protein member of the Myc/Max/Mad network. This protein has a basic-Helix-Loop-Helix-zipper domain (bHLHzip) with which it binds the canonical DNA sequence CANNTG, known as the E box, following heterodimerization with Max proteins. This protein is likely a transcriptional repressor and an antagonist of Myc-dependent transcriptional activation and cell growth. This protein represses transcription by binding to DNA binding proteins at its N-terminal Sin3-interaction domain. [provided by RefSeq, Jul 2008] (NCBI Entrez Gene Database, 4335)
Set type: biological term
Association: gene-biological term associations from literature-supported statements describing functions of genes
Measurement: association by literature curation

Genes (6):
- NCK1 (NCK adaptor protein 1)
- MYC (MYC proto-oncogene, bHLH transcription factor)
- TERT (telomerase reverse transcriptase)
- CISD2 (CDGSH iron sulfur domain 2)
- MNT (MAX network transcriptional repressor)
- CISD1 (CDGSH iron sulfur domain 1)
